Disease: congenital muscular dystrophy due to LMNA mutation
Species: Drosophila melanogaster
Database: Alliance of Genome Resources disease annotations
Description: A congenital muscular dystrophy characterized by autosomal dominant inheritance that has material basis in heterozygous mutation in the LMNA gene on chromosome 1q22.
Identifier: DOID:0110640
Synonyms: congenital muscular dystrophy LMNA-related; L-CMD; Mdcl
Parent terms: is a congenital muscular dystrophy; is a autosomal dominant disease; is a Laminopathies
Evidence codes: IEA electronic annotation

Associated genes (2):
- Lam (Lamin): implicated via orthology, IEA based on LMNA (Hsa), Lmna (Mmu)
- LamC (Lamin C): implicated, CEA (P{UAS-LamC.R237P}unspecified) PMID:36120560; CEA (P{UAS-LamC.R264W}unspecified) PMID:34681887; CEA (P{UAS-LamC.A177P}unspecified) PMID:30239736; 4 more | implicated via orthology, IEA based on LMNA (Hsa), Lmna (Mmu)
